Organism: Caenorhabditis elegans
Source: WormEnrichr library GO Biological Process AutoRIF Predicted zscore
Set type: genes predicted for the term from their co-expression with genes already linked to it

Genes (200):
aap-1, algn-8, ani-1, ani-2, apc-17, bltp-2, brf-1, C09D4.4, C16A11.3, C16A11.4, C16C8.12, C28A5.1, C30G12.6, C32D5.10, C50B6.3, C50E3.5, C50F2.2, capg-1, ccz-1, cdc-25.1, cdc-48.1, cdt-2, cfp-1, chin-1, chk-1,
clk-2, cpb-3, ctnb-1, cyk-4, D1044.6, daf-18, daz-1, ddx-15, deps-1, dna-2, dnsn-1, dog-1, drp-1, dscc-1, duo-1, exo-1, F01G4.4, F19B10.5, F26F2.7, F26G1.1, F45F2.10, F46B6.5, F48A11.4, F52C6.3, F54D10.5,
F55A12.5, F59A3.2, fcd-2, fem-2, gla-3, gld-3, gldr-2, glp-1, gls-1, gon-4, gsox-1, gtbp-1, H04D03.2, hcp-1, herd-1, heri-1, him-1, him-3, hpo-40, hpr-17, hrde-1, hrpk-2, icp-1, imb-3, ing-3,
ints-2, ints-4, isw-1, K09E3.7, K12D12.5, klp-19, lin-54, lotr-1, M01F1.8, mbtr-1, mcm-2, memi-1, mes-4, mex-1, mex-5, mina-1, mip-1, mip-2, mre-11, msh-6, mut-7, nefr-1, nemp-1, nfx-1, nos-1,
nos-3, npp-10, npp-14, npp-3, npp-6, npp-7, npp-8, npp-9, nse-1, nyn-2, oops-1, orc-1, orc-4, pid-5, pie-1, pig-1, pigg-1, plk-1, plk-2, pola-1, pold-1, pole-1, polq-1, pos-1, ppm-1.D,
pqn-59, prg-1, prom-1, puf-6, puf-8, R05H10.3, R06C7.2, R07B7.2, R119.1, rad-51, rad-54.L, rae-1, rga-3, rmh-1, rnp-8, rpap-2, rpn-5, rpt-1, rrf-3, rsa-2, rtel-1, samp-1, scc-1, scc-3, sep-1,
set-14, slfl-3, smc-4, smc-5, smc-6, smgl-2, snpc-1.2, snpc-4, sqv-5, sumv-1, sun-1, sup-17, sur-2, syp-5, T07C4.3, T11G6.5, T23H2.3, taf-2, tag-266, tbc-2, tbc-20, tbp-1, tdpt-1, tim-1, trcs-2,
tsen-54, ulp-2, unc-59, W09D6.1, wago-1, wdr-5.3, wee-1.3, wrn-1, xnd-1, xpf-1, xpo-2, Y14H12B.2, Y37E11AL.3, Y37H2A.18, Y48G1C.8, Y4C6B.1, Y50D4C.6, Y53F4B.9, ythc-2, zif-1, zim-3, zipt-7.1, ztf-8, zwl-1, zyg-9

Set: DNA catabolic process (GO:0006308)
